ML-030
Homo sapiens, Probes & Drugs

Targets (10):
- PDE3A (phosphodiesterase 3A): biochemical pActivity 5.77
- KMT2A (lysine methyltransferase 2A): biochemical pActivity 4.4
- PDE4C (phosphodiesterase 4C): biochemical pActivity 6.34
- MEN1 (menin 1): biochemical pActivity 4.4
- PDE4B (phosphodiesterase 4B): biochemical pActivity 7.38
- PDE10A (phosphodiesterase 10A): biochemical pActivity 6.08
- PDE3B (phosphodiesterase 3B): biochemical pActivity 6.14
- PDE4D (phosphodiesterase 4D): biochemical pActivity 7.31
- AMPC: biochemical pActivity 6.15
- PDE4A (phosphodiesterase 4A): biochemical pActivity 8.17
